# hypogonadotropic hypogonadism 17 with or without anosmia

Organism: Rattus norvegicus
Source: Rat Genome Database disease ontology annotations
Evidence codes: ISO sequence orthology

A hypogonadotropic hypogonadism that has material basis in heterozygous mutation in the SPRY4 gene on chromosome 5q31, sometimes in association with mutations in other genes.

Genes annotated directly (1):
- Spry4 (sprouty RTK signaling antagonist 4): ISO from OMIM; ISO from ClinVar PMID:23643382

Identifier: DOID:0090079
Synonyms: HH17; SPRY4-related condition
Parent terms: is a autosomal dominant disease; is a hypogonadotropic hypogonadism; is a Olfaction Disorders
